# positive regulation of myoblast differentiation

Organism: Canis lupus familiaris
Source: Gene Ontology annotations
Aspect: biological process
Evidence codes: IBA biological aspect of ancestor; IEA electronic annotation; ISS sequence or structural similarity

Any process that activates or increases the frequency, rate or extent of myoblast differentiation. A myoblast is a mononucleate cell type that, by fusion with other myoblasts, gives rise to the myotubes that eventually develop into skeletal muscle fibers.

Genes annotated directly (1):
- MAPK14 (mitogen-activated protein kinase 14): involved in, ISS

Genes annotated directly: involved in, IBA; IEA (6):
MYOD1, MYF6, MYOG, A0A8I3Q4R3, AKIRIN1, MYF5

Genes annotated directly: involved in, IEA (7):
HIF1AN, IGFBP3, LRRC8A, MAP3K5, MUSTN1, SOX4, XKR8

Identifier: GO:0045663
Synonyms: up regulation of myoblast differentiation; up-regulation of myoblast differentiation; upregulation of myoblast differentiation
Parent terms: is a positive regulation of cell differentiation; is a regulation of myoblast differentiation
Regulates: positively regulates myoblast differentiation
